nfyba
Danio rerio, FishEnrichr library GO Biological Process 2018

Set type: genes annotated to a Gene Ontology biological process

Genes (18):
ankrd1a, epas1a, epas1b, her1, her2, hes3, ldb1a, mafga, mafgb, pitx3, pparda, ppardb, si:ch211-261d7, si:dkey-19b23, sox4b, supt3h, taf7, thrb
